regulation of bone resorption
Homo sapiens, Harmonizome dataset GO Biological Process Annotations 2025

Any process that modulates the frequency, rate or extent of bone tissue loss (resorption). (Gene Ontology, GO_0045124)

Link: http://amigo.geneontology.org/amigo/term/GO:0045124
Set type: biological process
Association: gene-biological process associations from curated gene annotations
Measurement: association by literature curation

Genes (31):
- CALCA (calcitonin related polypeptide alpha)
- CXXC1 (CXXC finger protein 1)
- TMEM64 (transmembrane protein 64)
- RUFY4 (RUN and FYVE domain containing 4)
- DCSTAMP (dendrocyte expressed seven transmembrane protein)
- MC4R (melanocortin 4 receptor)
- SRC (SRC proto-oncogene, non-receptor tyrosine kinase)
- UBASH3B (ubiquitin associated and SH3 domain containing B)
- SYK (spleen associated tyrosine kinase)
- BGLAP (bone gamma-carboxyglutamate protein)
- DEF8 (differentially expressed in FDCP 8 homolog)
- CSF1R (colony stimulating factor 1 receptor)
- TMEM119 (transmembrane protein 119)
- SIGLEC15 (sialic acid binding Ig like lectin 15)
- CARTPT (CART prepropeptide)
- NF1 (neurofibromin 1)
- TNFSF11 (TNF superfamily member 11)
- S1PR1 (sphingosine-1-phosphate receptor 1)
- GPR137B (G protein-coupled receptor 137B)
- TNFRSF11A (TNF receptor superfamily member 11a)
- IL6 (interleukin 6)
- PLEKHM1 (pleckstrin homology and RUN domain containing M1)
- PRKCA (protein kinase C alpha)
- P2RX7 (purinergic receptor P2X 7)
- ARAP1 (ArfGAP with RhoGAP domain, ankyrin repeat and PH domain 1)
- ITGB3 (integrin subunit beta 3)
- SLC4A2 (solute carrier family 4 member 2)
- TNFAIP3 (TNF alpha induced protein 3)
- ADAM8 (ADAM metallopeptidase domain 8)
- GPR137 (G protein-coupled receptor 137)
- INPP5D (inositol polyphosphate-5-phosphatase D)
